Organism: Danio rerio
Source: Gene Ontology annotations
Aspect: molecular function
Evidence codes: ISS sequence or structural similarity

Genes annotated directly (1):
- ihhb (Indian hedgehog signaling molecule b): enables, ISS

GO term: very-low-density lipoprotein particle binding
Binding to a very-low-density lipoprotein particle, a triglyceride-rich lipoprotein particle that is typically composed of APOB100, APOE and APOCs and has a density of about 1.006 g/ml and a diameter of between 20-80 nm.
Identifier: GO:0034189
Synonyms: very-low-density lipoprotein binding; VLDL binding
Parent terms: is a protein binding; is a lipoprotein particle binding
